# mRNA cap binding

Organism: Xenopus tropicalis
Source: Gene Ontology annotations
Aspect: molecular function
Evidence codes: IEA electronic annotation; ISS sequence or structural similarity

Binding to a 7-methylguanosine (m7G) group or derivative located at the 5' end of an mRNA molecule.

Genes annotated directly (2):
- ago2 (argonaute 2, RISC catalytic component): enables, ISS; IEA
- eif3d (eukaryotic translation initiation factor 3 subunit D): enables, ISS; IEA

Identifier: GO:0098808
Parent terms: is a RNA cap binding; is a mRNA binding
